# pyrazinamide

Organism: Homo sapiens
Source: DSigDB
Evidence: approved drug, PubChem bioassay activity

Targets (5):
- CYP1A2 (cytochrome P450 family 1 subfamily A member 2)
- CYP2C19 (cytochrome P450 family 2 subfamily C member 19)
- CYP2C9 (cytochrome P450 family 2 subfamily C member 9)
- CYP2D6 (cytochrome P450 family 2 subfamily D member 6 (gene/pseudogene))
- CYP3A4 (cytochrome P450 family 3 subfamily A member 4)
